# ABaraapapa

Organism: Caenorhabditis elegans
Source: WormBase anatomy annotations

embryonic cell

Genes expressed here (4):
- egl-18 (Putative transcription factor egl-18): WBPaper00004833
- elt-6 (Transcription factor elt-6): WBPaper00004833
- anmt-2 (Nicotinamide N-methyltransferase): WBPaper00005281
- hcp-3 (Histone H3-like centromeric protein hcp-3): uncertain, WBPaper00005281

Genes expressed here: WBPaper00040986 (7):
- eef-1A.1 (Elongation factor 1-alpha)
- eor-1 (C2H2-type domain-containing protein;Zinc finger protein)
- dhhc-10 (Palmitoyltransferase)
- ceh-21 (Homeobox protein ceh-21)
- R144.3 (C2H2-type domain-containing protein)
- sup-37 (C2H2-type domain-containing protein)
- lin-26 (Transcription factor lin-26)

Identifier: WBbt:0006712
Parent terms: is a embryonic cell
